Ganglioside GM3 (d18:0/20:0)
Homo sapiens, Harmonizome dataset HMDB Metabolites of Enzymes

Link: http://www.hmdb.ca/metabolites/HMDB11919
Set type: metabolite
Association: protein-metabolite associations by manual literature curation
Measurement: association by literature curation

Genes (39):
- CD1A (CD1a molecule)
- PIGG (phosphatidylinositol glycan anchor biosynthesis class G (EMM blood group))
- GBGT1 (globoside alpha-1,3-N-acetylgalactosaminyltransferase 1 (FORS blood group))
- B3GNT5 (UDP-GlcNAc:betaGal beta-1,3-N-acetylglucosaminyltransferase 5)
- GLTP (glycolipid transfer protein)
- PIGK (phosphatidylinositol glycan anchor biosynthesis class K)
- PIGP (phosphatidylinositol glycan anchor biosynthesis class P)
- PIGY (phosphatidylinositol glycan anchor biosynthesis class Y)
- CD1E (CD1e molecule)
- PIGA (phosphatidylinositol glycan anchor biosynthesis class A)
- GBA2 (glucosylceramidase beta 2)
- NPC2 (NPC intracellular cholesterol transporter 2)
- PIGS (phosphatidylinositol glycan anchor biosynthesis class S)
- B3GALT5 (beta-1,3-galactosyltransferase 5)
- GPAA1 (glycosylphosphatidylinositol anchor attachment 1)
- PIGQ (phosphatidylinositol glycan anchor biosynthesis class Q)
- PLEKHA8 (pleckstrin homology domain containing A8)
- PIGH (phosphatidylinositol glycan anchor biosynthesis class H)
- PIGF (phosphatidylinositol glycan anchor biosynthesis class F)
- PIGX (phosphatidylinositol glycan anchor biosynthesis class X)
- GM2A (ganglioside GM2 activator)
- PIGW (phosphatidylinositol glycan anchor biosynthesis class W)
- PIGU (phosphatidylinositol glycan anchor biosynthesis class U)
- PIGM (phosphatidylinositol glycan anchor biosynthesis class M)
- PIGC (phosphatidylinositol glycan anchor biosynthesis class C)
- PIGZ (phosphatidylinositol glycan anchor biosynthesis class Z (Gwada blood group))
- CD1C (CD1c molecule)
- PLEKHA8P1 (pleckstrin homology domain containing A8 pseudogene 1)
- PIGB (phosphatidylinositol glycan anchor biosynthesis class B)
- CD1B (CD1b molecule)
- PIGL (phosphatidylinositol glycan anchor biosynthesis class L)
- CD1D (CD1d molecule)
- PIGO (phosphatidylinositol glycan anchor biosynthesis class O)
- PIGN (phosphatidylinositol glycan anchor biosynthesis class N)
- GLTPD2 (glycolipid transfer protein domain containing 2)
- PIGT (phosphatidylinositol glycan anchor biosynthesis class T)
- PIGV (phosphatidylinositol glycan anchor biosynthesis class V)
- CPTP (ceramide-1-phosphate transfer protein)
- LBP (lipopolysaccharide binding protein)
